# response to unfolded protein (GO:0006986)

Organism: Drosophila melanogaster
Source: FlyEnrichr library GO Biological Process 2018
Set type: genes annotated to a Gene Ontology biological process

Genes (15):
- Hsc70-4 (Heat shock protein 70 cognate 4)
- Hsc70-2 (Heat shock protein 70 cognate 2)
- Hsp70Ba (Heat shock protein 70 Ba)
- Gba1a (Glucocerebrosidase 1a)
- Gba1b (Glucocerebrosidase 1b)
- Hsp70Bbb (Heat shock protein 70 Bbb)
- Hsp70Bc (Heat shock protein 70 Bc)
- Spp (Signal peptide peptidase)
- Hsc70-1 (Heat shock protein 70 cognate 1)
- Hsp68 (Heat shock protein 68)
- Hsc70-5 (Heat shock protein 70 cognate 5)
- Hsp70Aa (Heat shock protein 70 Aa)
- Hsc70-3 (Heat shock protein 70 cognate 3)
- Hsp70Bb (Heat shock protein 70 Bb)
- Hsp70Ab (Heat shock protein 70 Ab)
